# IMP metabolic process

Organism: Dictyostelium discoideum
Source: Gene Ontology annotations
Aspect: biological process
Evidence codes: IBA biological aspect of ancestor; ISS sequence or structural similarity

The chemical reactions and pathways involving IMP, inosine monophosphate.

Genes annotated directly (2):
- DDB_G0279053 (hypothetical protein): involved in, ISS
- purA (adenylosuccinate synthetase): involved in, IBA

Further genes annotated to more specific terms (9):
- amdA (AMP deaminase)
- hprT (hypoxanthine phosphoribosyltransferase)
- purB (adenylosuccinate lyase)
- purC/E (phosphoribosylaminoimidazole carboxylase)
- purD (phosphoribosylamine-glycine ligase)
- purF (phosphoribosylpyrophosphate amidotransferase)
- purH (AICAR transformylase / IMP cyclohydrolase)
- purL (phosphoribosylformylglycinamide synthase)
- purN (phosphoribosylglycinamide formyltransferase)

Identifier: GO:0046040
Synonyms: IMP metabolism
Parent terms: is a purine ribonucleotide metabolic process; is a purine ribonucleoside monophosphate metabolic process
Child terms with annotated genes: IMP biosynthetic process (9)
